Organism: Homo sapiens
Source: miEAA, miRPathDB GO Cellular component mature

microRNAs (2):
- hsa-miR-3154
- hsa-miR-6825-5p

microRNA set: presynaptic membrane
